Gene set: glycoprotein metabolic process (GO:0009100)
Species: Danio rerio
Database: FishEnrichr library GO Biological Process GeneRIF
Set type: genes linked to the term through PubMed papers that mention both

Genes (9):
- yap1 (Yes1 associated transcriptional regulator)
- heg1 (heart development protein with EGF like domains 1)
- nppb (natriuretic peptide B)
- nppa (natriuretic peptide A)
- 192346
- klf2a (KLF transcription factor 2a)
- krit1 (KRIT1 ankyrin repeat containing)
- nrxn2a (neurexin 2a)
- wwtr1 (WW domain containing transcription regulator 1)
